Organism: Danio rerio
Source: Alliance of Genome Resources disease annotations
Evidence codes: IEA electronic annotation

Associated genes (33):
- xrcc1 (X-ray repair complementing 1): implicated via orthology, IEA based on Xrcc1 (Rno)
- alox5b.3 (arachidonate 5-lipoxygenase b, tandem duplicate 3): marker via orthology, IEA based on ALOX5 (Hsa)
- igfbp6a (insulin like growth factor binding protein 6a): marker via orthology, IEA based on IGFBP6 (Hsa)
- ptgs2a (prostaglandin-endoperoxide synthase 2a): marker via orthology, IEA based on PTGS2 (Hsa)
- caspa (caspase a): marker via orthology, IEA based on CASP1 (Hsa)
- alpl (alkaline phosphatase, biomineralization associated): marker via orthology, IEA based on ALPL (Hsa)
- ccnb1 (cyclin B1): marker via orthology, IEA based on CCNB1 (Hsa)
- angpt1 (angiopoietin 1): marker via orthology, IEA based on Angpt1 (Rno)
- esr2a (estrogen receptor 2a): marker via orthology, IEA based on ESR2 (Hsa)
- runx3 (RUNX family transcription factor 3): implicated via orthology, IEA based on RUNX3 (Hsa)
- igfbp6b (insulin like growth factor binding protein 6b): marker via orthology, IEA based on IGFBP6 (Hsa)
- cdkn2 (cyclin dependent kinase inhibitor 2): marker via orthology, IEA based on CDKN2A (Hsa)
- ptenb (phosphatase and tensin homolog B): marker via orthology, IEA based on PTEN (Hsa)
- ptena (phosphatase and tensin homolog A): marker via orthology, IEA based on PTEN (Hsa)
- igf2r (insulin like growth factor 2 receptor): implicated via orthology, IEA based on IGF2R (Hsa)
- ywhaqa (tyrosine 3-monooxygenase/tryptophan 5-monooxygenase activation protein, theta polypeptide a): marker via orthology, IEA based on SFN (Hsa)
- sfrp1a (secreted frizzled-related protein 1a): marker via orthology, IEA based on SFRP1 (Hsa)
- esr1 (estrogen receptor 1): marker via orthology, IEA based on ESR1 (Hsa)
- ywhaqb (tyrosine 3-monooxygenase/tryptophan 5-monooxygenase activation protein, theta polypeptide b): marker via orthology, IEA based on SFN (Hsa)
- sfrp1b (secreted frizzled-related protein 1b): marker via orthology, IEA based on SFRP1 (Hsa)
- rb1 (retinoblastoma 1): marker via orthology, IEA based on RB1 (Hsa)
- ctnnb1 (catenin beta 1): marker via orthology, IEA based on CTNNB1 (Hsa)
- alox5a (arachidonate 5-lipoxygenase a): marker via orthology, IEA based on ALOX5 (Hsa)
- esr2b (estrogen receptor 2b): marker via orthology, IEA based on ESR2 (Hsa)
- ptgs2b (prostaglandin-endoperoxide synthase 2b): marker via orthology, IEA based on PTGS2 (Hsa)
- mki67 (marker of proliferation Ki-67): marker via orthology, IEA based on MKI67 (Hsa)
- ctnnb2 (catenin, beta 2): marker via orthology, IEA based on CTNNB1 (Hsa)
- alox5b.1 (arachidonate 5-lipoxygenase b, tandem duplicate 1): marker via orthology, IEA based on ALOX5 (Hsa)
- akt1 (AKT serine/threonine kinase 1): marker via orthology, IEA based on AKT1 (Hsa)
- pou5f3 (POU domain, class 5, transcription factor 3): marker via orthology, IEA based on POU5F1 (Hsa)
- pdgfra (platelet-derived growth factor receptor, alpha polypeptide): marker via orthology, IEA based on PDGFRA (Hsa)
- alox5b.2 (arachidonate 5-lipoxygenase b, tandem duplicate 2): marker via orthology, IEA based on ALOX5 (Hsa)
- ptges (prostaglandin E synthase): marker via orthology, IEA based on PTGES (Hsa)

Further genes annotated to more specific terms (143):
- birc5b (baculoviral IAP repeat containing 5b)
- areg (amphiregulin)
- tp63 (tumor protein p63)
- casp6b.2 (caspase 6b.2, apoptosis-related cysteine peptidase)
- btg2 (BTG anti-proliferation factor 2)
- anxa1d (annexin A1d)
- fzd4 (frizzled class receptor 4)
- hif1aa (hypoxia inducible factor 1 subunit alpha a)
- dre-mir-21-1 (microRNA 21-1)
- ar (androgen receptor)
- nuf2 (UF2 component of NDC80 kinetochore complex)
- ccnd1 (cyclin D1)
- cyp19a1a (cytochrome P450 family 19 subfamily A member 1a)
- rxraa (retinoid X receptor, alpha a)
- prss60.3 (serine protease 60.3)
- im:7151449 (im:7151449)
- creb3l4 (cAMP responsive element binding protein 3 like 4)
- mgp (matrix Gla protein)
- dlg1a (discs large MAGUK scaffold protein 1a)
- fgf6a (fibroblast growth factor 6a)
- vegfab (vascular endothelial growth factor Ab)
- socs3b (suppressor of cytokine signaling 3b)
- map2k4b (mitogen-activated protein kinase kinase 4b)
- xiap (X-linked inhibitor of apoptosis)
- srsf1b (serine and arginine rich splicing factor 1b)
- ccne1 (cyclin E1)
- si:ch211-241b2.5 (si:ch211-241b2.5)
- hif1ab (hypoxia inducible factor 1 subunit alpha b)
- rnasel2 (ribonuclease like 2)
- igfbp3 (insulin like growth factor binding protein 3)
- gstp1.2 (glutathione S-transferase pi 1.2)
- fosl1a (FOS like 1, AP-1 transcription factor subunit a)
- erbb3a (erb-b2 receptor tyrosine kinase 3a)
- erbb2 (erb-b2 receptor tyrosine kinase 2)
- bnip3 (BCL2 interacting protein 3)
- anxa1b (annexin A1b)
- map2k4a (mitogen-activated protein kinase kinase 4a)
- timp4.3 (TIMP metallopeptidase inhibitor 4, tandem duplicate 3)
- st14a (ST14 transmembrane serine protease matriptase a)
- mhc2d8.45b1 (major histocompatibility complex class II d8.45b1)
- atm (ATM serine/threonine kinase)
- brca2 (BRCA2 DNA repair associated)
- csf1ra (colony stimulating factor 1 receptor, a)
- adam9a (ADAM metallopeptidase domain 9a)
- cadm1a (cell adhesion molecule 1a)
- stat5b (signal transducer and activator of transcription 5b)
- msh2 (mutS homolog 2 (E. coli))
- amacr (alpha-methylacyl-CoA racemase)
- socs1b (suppressor of cytokine signaling 1b)
- cdh1 (cadherin 1, type 1, E-cadherin (epithelial))
- socs1a (suppressor of cytokine signaling 1a)
- adam9b (ADAM metallopeptidase domain 9b)
- timp2b (TIMP metallopeptidase inhibitor 2b)
- cdkn1a (cyclin dependent kinase inhibitor 1A)
- mmp2 (matrix metallopeptidase 2)
- map2k6 (mitogen-activated protein kinase kinase 6)
- il1b (interleukin 1, beta)
- ccnd2a (cyclin D2, a)
- cadm1b (cell adhesion molecule 1b)
- src (SRC proto-oncogene, non-receptor tyrosine kinase)
- socs2 (suppressor of cytokine signaling 2)
- rela (RELA proto-oncogene, NF-kB subunit a)
- ctnna1 (catenin alpha 1)
- anxa1a (annexin A1a)
- mhc2dgb (major histocompatibility complex class II DGB gene)
- fosl1b (FOS like 1, AP-1 transcription factor subunit b)
- cdkn1ba (cyclin dependent kinase inhibitor 1Ba)
- si:dkey-30c15.12 (si:dkey-30c15.12)
- smad4a (SMAD family member 4a)
- si:ch73-383l1.1 (si:ch73-383l1.1)
- prkcaa (protein kinase C, alpha, a)
- erbb3b (erb-b2 receptor tyrosine kinase 3b)
- erbb4a (erb-b2 receptor tyrosine kinase 4a)
- top2a (DNA topoisomerase II alpha)
- dre-mir-21-2 (microRNA 21-2)
- igf1 (insulin like growth factor 1)
- carm1 (coactivator associated arginine methyltransferase 1)
- fancf (FA complementation group F)
- fgf6b (fibroblast growth factor 6b)
- zgc:56622 (zgc:56622)
- hoxb13a (homeobox B13a)
- ptk2aa (protein tyrosine kinase 2aa)
- mhc2dcb (major histocompatibility complex class II DCB gene)
- cdkn1bb (cyclin dependent kinase inhibitor 1Bb)
- phb1 (prohibitin 1)
- hdac6 (histone deacetylase 6)
- socs3a (suppressor of cytokine signaling 3a)
- tp73 (tumor protein p73)
- timp4.1 (TIMP metallopeptidase inhibitor 4, tandem duplicate 1)
- pak2a (p21 protein (Cdc42/Rac)-activated kinase 2a)
- faslg (Fas ligand (TNF superfamily, member 6))
- zgc:73226 (zgc:73226)
- lef1 (lymphoid enhancer binding factor 1)
- flt1 (fms related receptor tyrosine kinase 1)
- lrp1ab (low density lipoprotein receptor-related protein 1Ab)
- vegfaa (vascular endothelial growth factor Aa)
- bcl2b (BCL2 apoptosis regulator b)
- map2k7 (mitogen-activated protein kinase kinase 7)
- timp4.2 (TIMP metallopeptidase inhibitor 4, tandem duplicate 2)
- gstp1.1 (glutathione S-transferase pi 1.1)
- ccng1 (cyclin G1)
- casp6a (caspase 6, apoptosis-related cysteine peptidase a)
- dlg1b (discs large MAGUK scaffold protein 1b)
- timp2a (TIMP metallopeptidase inhibitor 2a)
- casp6b.1 (caspase 6b.1, apoptosis-related cysteine peptidase)
- skp2 (S-phase kinase-associated protein 2, E3 ubiquitin protein ligase)
- mhc2dbb (major histocompatibility complex class II DBB gene)
- cyp19a1b (cytochrome P450 family 19 subfamily A member 1b)
- csf1rb (colony stimulating factor 1 receptor, b)
- mlh1 (mutL homolog 1, colon cancer, nonpolyposis type 2 (E. coli))
- ptk2ab (protein tyrosine kinase 2ab)
- mmp9 (matrix metallopeptidase 9)
- fgf8a (fibroblast growth factor 8a)
- tlr9 (toll-like receptor 9)
- pgr (progesterone receptor)
- pak2b (p21 protein (Cdc42/Rac)-activated kinase 2b)
- stat3 (signal transducer and activator of transcription 3 (acute-phase response factor))
- rxrab (retinoid x receptor, alpha b)
- erbb4b (erb-b2 receptor tyrosine kinase 4b)
- st14b (ST14 transmembrane serine protease matriptase b)
- prkcab (protein kinase C, alpha, b)
- ccnd2b (cyclin D2, b)
- cdk4 (cyclin dependent kinase 4)
- slc30a4 (solute carrier family 30 member 4)
- lrp1aa (low density lipoprotein receptor-related protein 1Aa)
- birc5a (baculoviral IAP repeat containing 5a)
- tert (telomerase reverse transcriptase)
- tp53 (tumor protein p53)
- srsf1a (serine and arginine rich splicing factor 1a)
- rnasel3 (ribonuclease like 3)
- tymp (thymidine phosphorylase)
- thrb (thyroid hormone receptor beta)
- mhc2dab (major histocompatibility complex class II DAB gene)
- aurka (aurora kinase A)
- apex1 (apurinic/apyrimidinic endodeoxyribonuclease 1)
- hdac1 (histone deacetylase 1)
- smad4b (SMAD family member 4b)
- zgc:92313 (zgc:92313)
- stat5a (signal transducer and activator of transcription 5a)
- anxa1c (annexin A1c)
- bcl2a (BCL2 apoptosis regulator a)
- aurkb (aurora kinase B)
- fgf8b (fibroblast growth factor 8b)

Disease: in situ carcinoma
A carcinoma that is an early development defined by the absence of invasion of surrounding tissues.
Identifier: DOID:8719
Synonyms: Intraepithelial Carcinoma; Intraepithelial Neoplasm; Intraepithelial Neoplasms; Preinvasive Carcinoma
Parent terms: is a pre-malignant neoplasm; is a carcinoma
Child terms with annotated genes: oral cavity carcinoma in situ (1); adenocarcinoma in situ (1); prostate carcinoma in situ (52); breast carcinoma in situ (71); uterus carcinoma in situ (59)
